# negative regulation of type II interferon-mediated signaling pathway

Organism: Gallus gallus
Source: Gene Ontology annotations
Aspect: biological process
Evidence codes: IBA biological aspect of ancestor; IEA electronic annotation

Any process that decreases the rate, frequency or extent of an interferon-gamma-mediated signaling pathway.

Genes annotated directly (4):
- A0A8V0ZF08: involved in, IBA
- A0A8V0ZUP5: involved in, IBA
- OTOP1 (otopetrin 1): involved in, IEA
- PTPN2 (protein tyrosine phosphatase non-receptor type 2): involved in, IEA

Identifier: GO:0060336
Synonyms: negative regulation of immune interferon-mediated signaling pathway; negative regulation of interferon-gamma-mediated signalling pathway
Parent terms: is a negative regulation of cytokine-mediated signaling pathway; is a negative regulation of response to type II interferon; is a regulation of type II interferon-mediated signaling pathway
Regulates: negatively regulates type II interferon-mediated signaling pathway
